Organism: Bos taurus
Source: Gene Ontology annotations
Aspect: molecular function
Evidence codes: IEA electronic annotation; ISS sequence or structural similarity

Genes annotated directly (7):
- NME2: enables, ISS (has input L-threonine residue; has output O-phosphonato-L-threonine(2-) residue; has input L-serine residue; has output O-phospho-L-serine(2-) residue); IEA
- CCL3 (chemokine (C-C motif) ligand 3): enables, ISS
- CDK5R1: enables, ISS
- CDK2: enables, ISS
- COQ8A (coenzyme Q8A): enables, ISS; IEA
- NME1 (non-metastatic cells 1, protein (NM23A) expressed in): enables, ISS (has input L-threonine residue; has output O-phosphonato-L-threonine(2-) residue; has input L-serine residue; has output O-phospho-L-serine(2-) residue); IEA
- CDK5: enables, IEA; ISS

Genes annotated directly: enables, IEA (453):
A0A3Q1MI36, A0AAA9TJD5, A0ABI0P3N8, AAK1, ABL1, ABL2, ACVR1, ACVR1B, ACVR1C, ACVR2B, ACVRL1, ADK, AGK, AKT1, AKT2, AKT3, ALDH18A1, ALK, ATM, ATR, AURKB, AURKC, AXL, BCKDK, BMP2K,
BMPR1A, BMPR1B, BMX, BRAF, BRSK1, BRSK2, BTK, BUB1, CAMK1, CAMK1D, CAMK1G, CAMK2A, CAMK2G, CAMK4, CAMKK1, CAMKK2, CARD14, CASK, CCNE1, CDC42BPA, CDC42BPB, CDC42BPG, CDC7, CDK10, CDK11,
CDK12, CDK14, CDK15, CDK16, CDK17, CDK18, CDK19, CDK20, CDK3, CDK6, CDK7, CDK8, CDK9, CDKL1, CDKL2, CDKL3, CDKL4, CDKL5, CERK, CERKL, CHEK1, CHEK2, CILK1, CIT, CKB,
CKM, CKMT1A, CKMT2, CLK1, CLK2, CLK4, COASY, CSF1R, CSNK1E, CSNK1G2, CSNK1G3, CSNK2A2, DAPK1, DAPK2, DAPK3, DCLK1, DCLK2, DCLK3, DDR1, DDR2, DGKA, DGKB, DGKD, DGKE, DGKG,
DGKH, DGKI, DGKK, DGKQ, DGKZ, DLG1, DLG2, DLG3, DLG4, DLG5, DMPK, DYRK1A, DYRK1B, DYRK2, DYRK3, DYRK4, EGFR, EIF2AK1, EIF2AK2, EIF2AK4, EPHA1, EPHA2, EPHA3, EPHA4, EPHA5,
EPHA6, EPHA7, EPHA8, EPHB1, EPHB2, EPHB3, EPHB4, ERBB2, ERBB4, ERN1, ERN2, FER, FES, FGFR1, FGFR2, FGFR3, FGFR4, FGGY, FGR, FLT1, FLT3, FLT4, FN3K, FN3KRP, FRK,
G3MX00, GAK, GALK1, GALK2, GK, GK2, GK5, GRK4, GRK6, GRK7, GSK3A, GSK3B, HCK, HIPK1, HIPK2, HIPK3, HIPK4, HUNK, IDNK, IGF1R, INSR, INSRR, IP6K1, IP6K2, IP6K3,
IPMK, IRAK1, IRAK4, ITK, ITPKA, ITPKB, ITPKC, JAK1, JAK2, JAK3, KALRN, KDR, KHK, KSR1, KSR2, LATS1, LATS2, LCK, LMTK1, LMTK2, LMTK3, LOC100138998, LOC101905399, LOC505773, LOC613515,
LRGUK, LRRK2, LYN, MAGI1, MAGI2, MAGI3, MAK, MAP2K1, MAP2K2, MAP2K3, MAP2K4, MAP2K5, MAP2K7, MAP3K1, MAP3K10, MAP3K11, MAP3K12, MAP3K13, MAP3K14, MAP3K15, MAP3K19, MAP3K20, MAP3K21, MAP3K4, MAP3K5,
MAP3K6, MAP3K8, MAP3K9, MAP4K4, MAPK1, MAPK10, MAPK15, MAPK3, MAPK4, MAPK6, MAPK7, MAPK8, MAPK9, MAPKAPK2, MAPKAPK5, MARK1, MARK2, MARK3, MARK4, MAST1, MAST2, MAST3, MAST4, MASTL, MATK,
MELK, MERTK, MET, MINK1, MKNK1, MKNK2, MOGAT1, MOK, MOS, MPP2, MPP3, MPP4, MST1R, MTERF4, MTOR, MUSK, MYLK, MYLK3, MYLK4, MYO3B, NEK1, NEK10, NEK11, NEK2, NEK3,
NEK4, NEK5, NEK6, NEK7, NEK8, NEK9, NIM1K, NLK, NTRK1, NTRK2, NTRK3, NUAK1, NUAK2, PAK2, PAK3, PALS1, PALS2, PBK, PDGFRA, PDGFRB, PDIK1L, PDK1, PDK2, PDK3, PDK4,
PDPK1, PEAK1, PHKG1, PI4K2A, PI4K2B, PI4KA, PI4KB, PIK3C2A, PIK3C2B, PIK3C2G, PIK3C3, PIK3CA, PIK3CB, PIK3CD, PIK3CG, PIK3R4, PIKFYVE, PIM1, PIM2, PIM3, PINK1, PIP4K2A, PIP4K2B, PIP4K2C, PIP5K1A,
PIP5K1B, PIP5K1C, PKMYT1, PKN2, PKN3, PLK2, PLK3, PLK5, PNCK, PRAG1, PRKAA1, PRKAA2, PRKCA, PRKCD, PRKCE, PRKCG, PRKCH, PRKCI, PRKCQ, PRKCZ, PRKD1, PRKD2, PRKD3, PRKDC, PRKG2,
PTK2, PTK2B, PTK6, PTK7, RBKS, RET, RIPK1, RIPK3, RIPK4, ROCK1, ROCK2, ROR1, ROR2, ROS1, RPS6KA1, RPS6KA2, RPS6KA3, RPS6KA4, RPS6KA5, RPS6KA6, RPS6KB1, RPS6KB2, RSKR, RYK, SBK1,
SBK2, SBK3, SGK2, SGK3, SHPK, SIK1, SIK2, SIK3, SLK, SMG1, SNRK, SPEG, SPHK1, SPHK2, SRC, SRMS, SRPK1, SRPK2, SRPK3, STK10, STK11, STK16, STK17A, STK17B, STK32A,
STK32B, STK32C, STK35, STK36, STK38L, STYK1, SYK, TAOK1, TAOK2, TAOK3, TEC, TESK1, TESK2, TGFBR2, TIE1, TJP1, TJP2, TJP3, TKFC, TLK1, TLK2, TNIK, TNK1, TNK2, TP53RK,
TRIO, TRPM7, TRRAP, TSSK1, TSSK2, TSSK4, TSSK5, TSSK6, TTK, TXK, TYK2, TYRO3, UCK1, UCK2, UCKL1, ULK1, ULK2, ULK3, VRK2, WEE1, WEE2, WNK1, WNK2, WNK3, WNK4,
XYLB, YES1, ZAP70

Further genes annotated to more specific terms (224):
A0A3Q1LI24, A0AAF6ZA83, A0ABI0P0X3, ACVR2A, ADPGK, AK1, AK2, AK3, AK4, AK5, AK6, AK7, AK8, AK9, ALPK1, ALPK2, ALPK3, AMHR2, ARAF, AURKA, BAZ1B, BCR, BLK, BMPR2, BUB1B,
CAMK2B, CAMK2D, CCL5, CCL8, CCND3, CDK1, CDK13, CDK4, CHKA, CHKB, CHUK, CLK3, CLP1, CMPK1, CMPK2, CSK, CSNK1A1, CSNK1B, CSNK1D, CSNK1G1, CSNK2A1, CSNK2B, DCAF1, DCAKD, DCK,
DGUOK, DIPK1C, DOLK, DSTYK, DTYMK, EEF2K, EFEMP1, EIF2AK3, EPHA10, EPHB6, ERBB3, ETNK1, ETNK2, FAM20C, FASTK, FCSK, FGFRL1, FJX1, FYN, GCK, GLYCTK, GNE, GRK1, GRK2, GRK3,
GRK5, GUCY2C, GUCY2D, GUCY2F, GUK1, HASPIN, HK1, HK2, HK3, HKDC1, HMCN1, HTATIP2, HYKK, IKBKB, IKBKE, ILK, IPPK, IRAK3, ITPK1, KIT, LIMK1, LIMK2, LRRK1, LY6G6E, MAP2K6,
MAP3K2, MAP3K3, MAP3K7, MAP4K1, MAP4K2, MAP4K3, MAP4K5, MAPK11, MAPK12, MAPK13, MAPK14, MAPKAP1, MAPKAPK3, MLKL, MLST8, MMD, MMD2, MVK, MYLK2, MYO3A, N4BP2, NADK, NADK2, NAGK, NME3,
NME4, NME5, NME6, NME7, NME9, NMRK1, NMRK2, NOL9, NPR1, NPR2, NRP1, NRP2, NT5C2, OXSR1, PAK1, PAK4, PAK5, PAK6, PANK1, PANK2, PANK3, PAPSS1, PAPSS2, PCK1, PCK2,
PDGFRL, PDXK, PEAK3, PFKFB1, PFKFB2, PFKFB3, PFKFB4, PFKL, PFKM, PFKP, PGK1, PGK2, PHKG2, PIK3R6, PIP5KL1, PKDCC, PKN1, PLK1, PLK4, PMVK, PNKP, POMK, PPIP5K1, PPIP5K2, PRKACA,
PRKACB, PRKCB, PRKG1, PRP4K, PSKH1, RAF1, RASSF2, RFK, RIOK1, RIOK2, RIOK3, RIPK2, RPS6KC1, RPS6KL1, RPTOR, SCYL3, SEPHS1, SGK1, SOSTDC1, STK24, STK25, STK26, STK3, STK31, STK33,
STK38, STK4, STK40, STKLD1, TAF1, TBK1, TEK, TEX14, TGFBR1, TGFBR3, TK1, TK2, TNNI3K, TOP1, TRIM24, TRIM28, TRPM6, TSSK3, TTBK1, TTBK2, UHMK1, UPRT, VRK1, VRK3

GO term: kinase activity
Catalysis of the transfer of a phosphate group, usually from ATP, to a substrate molecule.
Identifier: GO:0016301
Synonyms: phosphokinase activity
Parent terms: is a transferase activity, transferring phosphorus-containing groups
Child terms with annotated genes: lipid kinase activity (35); NAD+ kinase activity (2); adenylylsulfate kinase activity (2); choline kinase activity (2); creatine kinase activity (4); dephospho-CoA kinase activity (2); dolichol kinase activity (1); ethanolamine kinase activity (4); glycerol kinase activity (4); glycerone kinase activity (1); mevalonate kinase activity (1); pantothenate kinase activity (3); phosphoglycerate kinase activity (2); phosphomevalonate kinase activity (1); protein kinase activity (531); selenide, water dikinase activity (1); pyridoxal kinase activity (1); riboflavin kinase activity (1); glycerate kinase activity (1); carbohydrate kinase activity (21); amino acid kinase activity (2); nucleobase-containing compound kinase activity (34); ADP-specific glucokinase activity (1); gluconokinase activity (1); acylglycerol kinase activity (2); alkylglycerol kinase activity (2); farnesyl diphosphate kinase activity (1); glucosamine kinase activity (1); fucokinase activity (1); ribosylnicotinamide kinase activity (3); sedoheptulokinase activity (1); triokinase activity (1); nicotinate riboside kinase activity (3); protein-fructosamine 3-kinase activity (1); muramyl dipeptide kinase activity (1); inositol phosphate kinase activity (10)
